Organism: Homo sapiens
Source: miEAA, miRPathDB GO Biological process mature

microRNAs (2):
- hsa-miR-582-5p
- hsa-miR-663a

microRNA set: constitutive secretory pathway
